Aeromonas salmonicida subsp. salmonicida: curated Gene Ontology annotations
Source: UniProt-GOA
Evidence codes: ISS sequence or structural similarity

extracellular region (cellular component, GO:0005576)
- ascH (Probable type 3 secretion system regulator AscH): located in, ISS
